Disease: inclusion body myopathy with early-onset Paget disease of bone with or without frontotemporal dementia 3
Species: Danio rerio
Database: Alliance of Genome Resources disease annotations
Description: An inclusion body myopathy with Paget disease of bone and frontotemporal dementia that has material basis in heterozygous mutation in the HNRNPA1 gene on chromosome 12q13.13.
Identifier: DOID:0111386
Synonyms: IBMPFD3; inclusion body myopathy with early-onset Paget disease with or without frontotemporal dementia 3; MSP3; multisystem proteinopathy 3
Parent terms: is a autosomal dominant disease; is a inclusion body myopathy with Paget disease of bone and frontotemporal dementia
Evidence codes: IEA electronic annotation

Associated genes (6):
- msi2a (musashi RNA-binding protein 2a): implicated via orthology, IEA based on HRP1 (Sce)
- msi2b (musashi RNA-binding protein 2b): implicated via orthology, IEA based on HRP1 (Sce)
- hnrnpa1a (heterogeneous nuclear ribonucleoprotein A1a): implicated via orthology, IEA based on HNRNPA1 (Hsa)
- hnrnpa1b (heterogeneous nuclear ribonucleoprotein A1b): implicated via orthology, IEA based on HNRNPA1 (Hsa)
- hnrnpaba (heterogeneous nuclear ribonucleoprotein A/Ba): implicated via orthology, IEA based on HRP1 (Sce)
- msi1b (musashi RNA binding protein 1b): implicated via orthology, IEA based on HRP1 (Sce)
